Organism: Saccharomyces cerevisiae
Source: YeastEnrichr library PPI Hubs BioGRID 2018
Set type: interaction partners of the named gene

Genes (59):
APC1, APC9, CDC13, CDC16, CDC27, CDC55, ERG13, FAR11, GPG1, HMT1, HTA2, MCD1, MIH1, MKT1, NAB2, PPE1, PPH21, PRE1, PRE10, PRE2, PRE4, PRE5, PRE6, PRE7, PRE8,
PRE9, PUF2, PUP1, PUP2, PUP3, RPA135, RPB11, RRD2, RTS1, RTS3, RVB1, RVB2, SCJ1, SCL1, SGO1, SIZ1, SPB4, SPO12, SPS1, SSB2, SSE1, SWE1, TAP42, TDH2, TFA1,
TFA2, TIP41, TPD3, ULA1, ULP2, VAM6, YCK1, ZDS1, ZDS2

Set: PPH22
